GO term: linear vestibuloocular reflex
Species: Mus musculus
Database: Gene Ontology annotations
Description: A vestibular reflex by which a response to a linear acceleration stimulus begins with an afferent nerve impulse from a receptor in the otolith and ends with the compensatory action of eye muscles. Signaling never reaches a level of consciousness.
Identifier: GO:0060007
Parent terms: is a vestibular reflex
Aspect: biological process
Evidence codes: IMP mutant phenotype

Genes annotated directly (1):
- Slitrk6 (SLIT and NTRK-like family, member 6): acts upstream of or within, IMP PMID:21298075
